# Rest (RE1-silencing transcription factor) (part 2 of 4)

Organism: Mus musculus
Source: TFLink, small- and large-scale evidence

Targets, continued:
Ei24, Eid1, Eid2, Eid2b, Eif1, Eif1a, Eif1ad, Eif1ax, Eif1b, Eif2a, Eif2ak1, Eif2ak2, Eif2ak3, Eif2ak4, Eif2b1, Eif2b2, Eif2b3, Eif2b4, Eif2b5, Eif2d, Eif2s1, Eif2s2, Eif2s3x, Eif3a, Eif3b,
Eif3c, Eif3d, Eif3e, Eif3f, Eif3g, Eif3h, Eif3i, Eif3j1, Eif3k, Eif3l, Eif3m, Eif4a1, Eif4a2, Eif4a3, Eif4b, Eif4e, Eif4e2, Eif4ebp1, Eif4ebp2, Eif4enif1, Eif4g1, Eif4g2, Eif4g3, Eif4h, Eif5,
Eif5a, Eif5a2, Eif5b, Eif6, Eipr1, Elac2, Elavl1, Elavl2, Elavl3, Elf1, Elf2, Elf3, Elf4, Elfn2, Elk4, Ell, Ell2, Elmo1, Elmo2, Elmod1, Elmod2, Elmod3, Eloa, Elob, Eloc,
Elof1, Elovl1, Elovl2, Elovl5, Elovl6, Elp1, Elp2, Elp3, Elp4, Elp5, Elp6, Emc1, Emc10, Emc2, Emc3, Emc4, Emc6, Emc7, Emc8, Emc9, Emd, Eme1, Eme2, Emg1, Emid1,
Emilin1, Eml1, Eml2, Eml3, Eml4, Eml6, Emp2, Emsy, Enah, Enc1, Endod1, Endog, Endou, Endov, Engase, Enho, Enkd1, Enkur, Eno1, Eno2, Eno3, Eno4, Enoph1, Enpp3, Enpp4,
Ensa, Entpd1, Entpd5, Entpd6, Entpd7, Entr1, Entrep3, Eny2, Ep300, Ep400, Epas1, Epb41, Epb41l1, Epb41l2, Epb41l4a, Epb41l5, Epb42, Epc1, Epc2, Epdr1, Epg5, Epha1, Epha2, Epha4, Epha7,
Epha8, Ephb2, Ephb3, Ephb4, Ephb6, Ephx2, Epm2aip1, Epn1, Epn2, Epo, Epop, Eprs1, Eps15, Eps15l1, Epsti1, Eral1, Erap1, Erbb2, Erbb3, Erbin, Erc1, Erc2, Ercc1, Ercc2, Ercc3,
Ercc4, Ercc5, Ercc6, Ercc6l, Ercc6l2, Ercc8, Ereg, Erg28, Ergic1, Ergic2, Ergic3, Erh, Eri1, Eri2, Eri3, Erich1, Erlec1, Erlin1, Erlin2, Ermap, Ermp1, Ern1, Ero1a, Ero1b, Erp29,
Erp44, Errfi1, Esco1, Esco2, Esd, Esf1, Espl1, Espn, Esr1, Esrp2, Esrra, Esrrb, Ess2, Esx1, Esyt1, Esyt2, Esyt3, Etaa1, Etf1, Etfa, Etfb, Etfdh, Etfrf1, Etnk1, Ets1,
Ets2, Etv1, Etv3, Etv4, Etv5, Etv6, Eva1a, Evc2, Evi2a, Evi2b, Evi5, Evi5l, Evl, Ewsr1, Exd1, Exo1, Exo5, Exoc1, Exoc1l, Exoc2, Exoc3, Exoc3l, Exoc4, Exoc5, Exoc6b,
Exoc7, Exoc8, Exog, Exosc1, Exosc10, Exosc2, Exosc3, Exosc4, Exosc5, Exosc7, Exosc8, Exosc9, Ext1, Ext2, Extl1, Extl2, Extl3, Eya2, Eya3, Eya4, Ezh1, Ezh2, Ezr, F11r, F13b,
F2r, F2rl1, F2rl2, F8, Faah, Faap100, Faap20, Faap24, Fabp5, Fabp6, Fadd, Fads1, Fads2, Fads3, Fads6, Faf1, Faf2, Fah, Fahd1, Fahd2a, Faim, Fam107b, Fam110a, Fam110b, Fam110d,
Fam111a, Fam117a, Fam117b, Fam120a, Fam120b, Fam124a, Fam124b, Fam131a, Fam131b, Fam133b, Fam135a, Fam13b, Fam149b, Fam151b, Fam161b, Fam162a, Fam163b, Fam167a, Fam168a, Fam168b, Fam171a1, Fam171a2, Fam174a, Fam174c, Fam181b,
Fam184a, Fam185a, Fam193a, Fam193b, Fam199x, Fam204a, Fam20a, Fam20b, Fam20c, Fam216a, Fam219a, Fam219b, Fam220a, Fam221a, Fam222a, Fam222b, Fam227a, Fam227b, Fam229b, Fam234a, Fam234b, Fam32a, Fam3a, Fam3c, Fam43a,
Fam50a, Fam53a, Fam53b, Fam53c, Fam72a, Fam76a, Fam76b, Fam78a, Fam81a, Fam89b, Fam8a1, Fam90a1b, Fam91a1, Fam98a, Fam98b, Fam98c, Fan1, Fanca, Fancb, Fancc, Fancd2, Fancg, Fanci, Fancl, Fancm,
Far1, Farp2, Fars2, Farsa, Farsb, Fas, Fasn, Fastk, Fastkd1, Fastkd2, Fastkd3, Fastkd5, Fat1, Fat2, Fau, Faxc, Fbf1, Fbh1, Fbl, Fbll1, Fbln1, Fbln5, Fbrs, Fbrsl1, Fbxl12,
Fbxl13, Fbxl14, Fbxl15, Fbxl16, Fbxl18, Fbxl19, Fbxl2, Fbxl20, Fbxl3, Fbxl4, Fbxl5, Fbxl6, Fbxl8, Fbxl9, Fbxo10, Fbxo11, Fbxo16, Fbxo17, Fbxo2, Fbxo21, Fbxo22, Fbxo24, Fbxo25, Fbxo27, Fbxo28,
Fbxo3, Fbxo30, Fbxo31, Fbxo32, Fbxo33, Fbxo34, Fbxo36, Fbxo38, Fbxo40, Fbxo41, Fbxo42, Fbxo44, Fbxo45, Fbxo46, Fbxo47, Fbxo48, Fbxo5, Fbxo7, Fbxo8, Fbxo9, Fbxw11, Fbxw17, Fbxw2, Fbxw4, Fbxw5,
Fbxw7, Fbxw8, Fbxw9, Fcer1g, Fcf1, Fcgbp, Fcgbpl1, Fcgrt, Fcho1, Fcho2, Fchsd1, Fchsd2, Fcna, Fcsk, Fdft1, Fdps, Fdx1, Fdx2, Fdxacb1, Fdxr, Fech, Fem1a, Fem1b, Fem1c, Fen1,
Fer, Fer1l6, Fermt2, Fermt3, Ferry3, Fes, Fetub, Fez2, Fezf1, Ffar2, Fgd3, Fgd4, Fgd5, Fgd6, Fgf11, Fgf18, Fgf20, Fgf22, Fgf3, Fgf9, Fgfr1, Fgfr1op2, Fgfr2, Fgfr3, Fgfr4,
Fgfrl1, Fggy, Fgr, Fh1, Fhad1, Fhip1a, Fhip1b, Fhip2a, Fhip2b, Fhit, Fhl3, Fhl4, Fhod1, Fibp, Ficd, Fig4, Fignl1, Fignl2, Filip1l, Fimp1, Fip1l1, Fis1, Fitm2, Fiz1, Fkbp10,
Fkbp11, Fkbp15, Fkbp1a, Fkbp2, Fkbp3, Fkbp4, Fkbp5, Fkbp7, Fkbp8, Fkbpl, Fkrp, Fktn, Flad1, Flcn, Flii, Flna, Flnb, Flot1, Flrt2, Flrt3, Flt3, Flt3l, Flvcr1, Flywch1, Fmc1,
Fmnl1, Fmnl2, Fmnl3, Fmr1, Fn1, Fn3k, Fn3krp, Fnbp1, Fnbp4, Fndc11, Fndc3a, Fndc3b, Fndc4, Fndc8, Fnip1, Fnip2, Fnta, Fntb, Focad, Fos, Fosb, Fosl2, Foxa3, Foxb1, Foxd2,
Foxf1, Foxf2, Foxj2, Foxj3, Foxk1, Foxk2, Foxl1, Foxm1, Foxn2, Foxn3, Foxn4, Foxo1, Foxo3, Foxo4, Foxp1, Foxp2, Foxp4, Foxred1, Foxred2, Fpgs, Fpgt, Fra10ac1, Fras1, Frat1, Frat2,
Frem1, Frg1, Frg2f1, Frmd4a, Frmd4b, Frmd5, Frmd6, Frmd8, Frmpd4, Frs2, Frs3, Fry, Fryl, Fscn1, Fscn3, Fst, Fstl1, Fstl3, Fstl5, Fth1, Ftl1, Fto, Ftsj1, Ftsj3, Fubp1,
Fubp3, Fuca1, Fuca2, Fundc1, Fundc2, Fuom, Furin, Fus, Fut1, Fut10, Fut4, Fut7, Fut8, Fuz, Fv1, Fxn, Fxr1, Fxr2, Fxyd2, Fyb1, Fyco1, Fyn, Fyttd1, Fzd1, Fzd2,
Fzd3, Fzd5, Fzd6, Fzd7, Fzd9, Fzr1, G2e3, G3bp1, G3bp2, G430095P16Rik, G6pc3, G6pdx, Gaa, Gabarap, Gabarapl1, Gabarapl2, Gabpa, Gabpb1, Gabpb2, Gabra1, Gabrb2, Gabrb3, Gabrd, Gad1, Gad2,
Gadd45a, Gadd45b, Gadd45g, Gak, Gal3st1, Gale, Galk1, Galk2, Galm, Galns, Galnt1, Galnt10, Galnt11, Galnt12, Galnt15, Galnt18, Galnt2, Galnt4, Galnt6, Galnt7, Galnt9, Galp, Galr3, Galt, Gamt,
Gan, Ganab, Ganc, Gap43, Gapdh, Gapvd1, Gar1, Garem1, Garin3, Garin4, Garin5a, Garnl3, Gars1, Gart, Gas2, Gas2l1, Gas2l3, Gata2, Gata3, Gata3os, Gata3un, Gata5, Gatad1, Gatad2a, Gatad2b,
Gatb, Gatc, Gatd1, Gatd3a, Gatm, Gba1, Gba2, Gbe1, Gbf1, Gbp4, Gbp6, Gbp7, Gbp8, Gbp9, Gbx2, Gcat, Gcc1, Gcc2, Gcdh, Gcgr, Gch1, Gck, Gclc, Gclm, Gcn1,
Gcnt1, Gcnt2, Gcsh, Gdap1, Gdap2, Gde1, Gdf1, Gdf11, Gdf3, Gdf6, Gdf9, Gdi1, Gdi2, Gdpd1, Gdpd5, Gdpgp1, Gemin2, Gemin4, Gemin5, Gemin6, Gemin7, Gen1, Get1, Get3, Get4,
Gfap, Gfer, Gfi1b, Gfm1, Gfm2, Gfod1, Gfod2, Gfpt1, Gfpt2, Gfra1, Gfra2, Gfra4, Gfus, Gfy, Gga2, Gga3, Ggact, Ggct, Ggh, Ggnbp1, Ggnbp2, Ggps1, Ggt1, Ggt5, Ggt7,
Ggta1, Gh, Ghdc, Ghitm, Ghr, Ghsr, Gid4, Gid8, Gigyf2, Gimap1, Gimap5, Gimap7, Gimap9, Gin1, Ginm1, Gins1, Gins2, Gins3, Gins4, Gipc1, Gipc2, Gipc3, Git1, Git2, Gja10,
Gja4, Gjb3, Gjc1, Gjd2, Gk5, Gkap1, Gkn1, Gla, Glb1, Glb1l, Glb1l2, Glcci1, Glce, Gle1, Glg1, Gli1, Glipr1, Glipr1l2, Glipr2, Glis2, Glmn, Glmp, Glod4, Glp2r, Glra1,
Glra2, Glra3, Glrx2, Glrx3, Glrx5, Gls, Gls2, Glt1d1, Glt28d2, Glt8d2, Gltp, Glud1, Glul, Glyr1, Gm10190, Gm10382, Gm10392, Gm10447, Gm10549, Gm10643, Gm10644, Gm10699, Gm10715, Gm10717, Gm10718,
Gm10719, Gm10720, Gm10722, Gm10762, Gm10778, Gm10840, Gm10941, Gm10944, Gm10961, Gm11077, Gm11149, Gm11168, Gm11175, Gm11444, Gm12258, Gm14393, Gm14401, Gm14403, Gm15446, Gm15517, Gm16181, Gm17268, Gm17324, Gm17349, Gm17535,
Gm19426, Gm19684, Gm20390, Gm20403, Gm20422, Gm20431, Gm20441, Gm20449, Gm20458, Gm20503, Gm20517, Gm20518, Gm20683, Gm20695, Gm20708, Gm20715, Gm21738, Gm21905, Gm21974, Gm21981, Gm21985, Gm21992, Gm2237, Gm266, Gm26920,
Gm26938, Gm26965, Gm27021, Gm27029, Gm28036, Gm28041, Gm28042, Gm28043, Gm28044, Gm28047, Gm28051, Gm28053, Gm28308, Gm28374, Gm28539, Gm28557, Gm28778, Gm2897, Gm29394, Gm29427, Gm29609, Gm2a, Gm3248, Gm3336, Gm3625,
Gm3646, Gm37240, Gm37388, Gm37988, Gm4131, Gm42688, Gm42878, Gm42957, Gm43302, Gm43518, Gm43552, Gm43720, Gm43738, Gm4707, Gm49342, Gm49486, Gm5089, Gm5113, Gm527, Gm5444, Gm5447, Gm5468, Gm5475, Gm5617, Gm6034,
Gm6658, Gm7008, Gm973, Gm9776, Gm9903, Gm9918, Gm9925, Gm9949, Gm9958, Gm9978, Gm9996, Gmcl1, Gmds, Gmeb1, Gmeb2, Gmfb, Gmfg, Gmip, Gmnn, Gmppa, Gmppb, Gmpr2, Gna11, Gna12, Gna13,
Gnai1, Gnai2, Gnai3, Gnao1, Gnaq, Gnas, Gnat1, Gnaz, Gnb1, Gnb1l, Gnb2, Gnb4, Gne, Gng10, Gng11, Gng12, Gng2, Gng3, Gng4, Gng5, Gng7, Gng8, Gngt2, Gnl1, Gnl2,
Gnl3, Gnl3l, Gnpat, Gnpda1, Gnpda2, Gnpnat1, Gnptg, Gns, Golga1, Golga2, Golga3, Golga4, Golga5, Golga7, Golga7b, Golgb1, Golim4, Golm1, Golm2, Golph3, Golph3l, Golt1b, Gon7, Gopc, Gorab,
Gorasp1, Gorasp2, Gosr1, Gosr2, Got1, Got1l1, Got2, Gp9, Gpaa1, Gpalpp1, Gpam, Gpank1, Gpat2, Gpat4, Gpatch1, Gpatch11, Gpatch2, Gpatch2l, Gpatch3, Gpatch4, Gpatch8, Gpbp1, Gpbp1l1, Gpc2, Gpc5,
Gpcpd1, Gpd1l, Gper1, Gpha2, Gphn, Gphr, Gpi1, Gpkow, Gpld1, Gpn1, Gpn2, Gpn3, Gpr107, Gpr108, Gpr137, Gpr137c, Gpr141, Gpr146, Gpr153, Gpr155, Gpr156, Gpr157, Gpr158, Gpr173, Gpr176,
Gpr180, Gpr19, Gpr25, Gpr3, Gpr55, Gpr6, Gpr83, Gprasp2, Gprasp3, Gprc5b, Gprin1, Gprin3, Gps1, Gps2, Gpsm1, Gpsm2, Gpt2, Gpx1, Gpx4, Gramd1a, Gramd1b, Gramd2b, Gramd4, Grap, Grap2,
Grb2, Grb7, Grcc10, Greb1, Grhl1, Grhl3, Gria1, Gria2, Gria3, Grid2ip, Grik2, Grik4, Grik5, Grin1, Grin2b, Grin3a, Grina, Gripap1, Grk2, Grk3, Grk4, Grk5, Grk6, Grm1, Grm2,
Grm8, Grn, Grpel1, Grpel2, Grsf1, Grwd1, Gsap, Gsdmd, Gsdme, Gse1, Gsg1l2, Gsk3a, Gsk3b, Gskip, Gsn, Gspt1, Gsr, Gss, Gsta4, Gstcd, Gstm1, Gstm4, Gsto1, Gsto2, Gstp1,
Gstt1, Gstt2, Gstt3, Gstz1, Gsx1, Gtf2a1, Gtf2a2, Gtf2b, Gtf2e1, Gtf2e2, Gtf2f1, Gtf2f2, Gtf2h1, Gtf2h2, Gtf2h3, Gtf2h4, Gtf2h5, Gtf2i, Gtf2ird2, Gtf3a, Gtf3c1, Gtf3c2, Gtf3c3, Gtf3c4, Gtf3c5,
Gtf3c6, Gtpbp1, Gtpbp10, Gtpbp2, Gtpbp3, Gtpbp4, Gtpbp6, Gtpbp8, Gtse1, Gtsf1, Gucd1, Gucy1a2, Gucy2d, Guf1, Guk1, Gulp1, Gusb, Gxylt1, Gxylt2, Gyg1, Gys1, Gzf1, Gzma, H13, H1f0,
H1f1, H1f10, H1f2, H1f3, H1f4, H2-Ab1, H2-K1, H2-T10, H2-T22, H2-T23, H2-T24, H2ac10, H2ac11, H2ac12, H2ac13, H2ac15, H2ac18, H2ac20, H2ac22, H2ac23, H2ac25, H2ac4, H2ac6, H2ac7, H2ac8,
H2aj, H2ax, H2az1, H2az2, H2bc12, H2bc14, H2bc18, H2bc21, H2bc22, H2bc3, H2bc4, H2bc7, H2bc9, H2bw2, H3-3a, H3c1, H3c2, H4c1, H6pd, Habp2, Habp4, Hacd1, Hacd2, Hacd3, Hace1,
Hacl1, Hacl2, Hadh, Hadha, Hadhb, Hagh, Haghl, Hapln4, Harbi1, Hars1, Hars2, Has3, Haspin, Hat1, Haus1, Haus2, Haus3, Haus4, Haus5, Haus6, Haus8, Hax1, Hbp1, Hbs1l, Hc,
Hccs, Hcfc1, Hcfc1r1, Hcfc2, Hcls1, Hcn1, Hcn3, Hcst, Hdac1, Hdac10, Hdac4, Hdac5, Hdac6, Hdac7, Hddc2, Hddc3, Hdgf, Hdgfl2, Hdhd2, Hdhd3, Hdlbp, Heatr1, Heatr3, Heatr5a, Heatr5b,
Heatr6, Hectd3, Hectd4, Hecw2, Heg1, Helb, Hells, Helq, Helz, Hemgn, Hemk1, Hemk2, Henmt1, Hepacam2, Herc1, Herc2, Herc3, Herc4, Herc6, Herpud1, Herpud2, Hes1, Hes2, Hes5, Hes6,
Hes7, Hexa, Hexb, Hexd, Hexim1, Hexim2, Hey2, Hgfac, Hgh1, Hgs, Hgsnat, Hhat, Hhatl, Hhex, Hibadh, Hibch, Hic1, Hic2, Hid1, Hif1a, Hif1an, Higd1a, Higd2a, Hikeshi, Hilpda,
Hinfp, Hint1, Hint2, Hint3, Hip1, Hip1r, Hipk1, Hipk2, Hipk3, Hipk4, Hira, Hirip3, Hist1h2ap, Hivep1, Hivep3, Hjurp, Hk1, Hk2, Hkdc1, Hlcs, Hltf, Hlx, Hmbox1, Hmbs, Hmces,
Hmg20a, Hmg20b, Hmga2, Hmgb1, Hmgb2, Hmgb3, Hmgcl, Hmgcr, Hmgcs1, Hmgn1, Hmgn2, Hmgxb3, Hmgxb4, Hmmr, Hmox1, Hmox2, Hmx2, Hnf1b, Hnf4a, Hnrnpa0, Hnrnpa1, Hnrnpa2b1, Hnrnpa3, Hnrnpab, Hnrnpc,
Hnrnpd, Hnrnpdl, Hnrnpf, Hnrnph1, Hnrnph2, Hnrnph3, Hnrnpk, Hnrnpl, Hnrnpll, Hnrnpm, Hnrnpr, Hnrnpu, Hnrnpul1, Hnrnpul2, Hoga1, Homer1, Homer2, Homer3, Homez, Hook1, Hook2, Hook3, Hopx, Hoxa10, Hoxa3,
Hoxa4, Hoxa5, Hoxc10, Hoxc13, Hoxc5, Hoxc6, Hoxc9, Hp1bp3, Hpca, Hpcal1, Hpf1, Hpgds, Hprt1, Hps1, Hps3, Hps4, Hps5, Hps6, Hpse, Hras, Hrh1, Hrh3, Hrob, Hs2st1, Hs3st2,
Hs3st3b1, Hs3st6, Hs6st1, Hs6st2, Hsbp1, Hscb, Hsd11b1, Hsd17b1, Hsd17b10, Hsd17b11, Hsd17b12, Hsd17b14, Hsd17b4, Hsd17b7, Hsd17b8, Hsd3b6, Hsd3b7, Hsdl1, Hsdl2, Hsf1, Hsf2, Hsh2d, Hsp90aa1, Hsp90ab1, Hsp90b1,
Hspa12a, Hspa13, Hspa14, Hspa2, Hspa4, Hspa4l, Hspa5, Hspa8, Hspa9, Hspb1, Hspb6, Hspb8, Hspbap1, Hspbp1, Hspd1, Hspe1, Hspg2, Hsph1, Htatsf1, Htr1a, Htr5a, Htr5b, Htr6, Htra1, Htra2,
Htra4, Hus1, Huwe1, Hvcn1, Hyal2, Hyal3, Hycc1, Hycc2, Hyi, Hykk, Hyls1, Hyou1, Hypk, Iah1, Iars1, Iba57, Ibtk, Ica1, Icam1, Icam2, Icam5, Ice1, Ice2, Icmt, Id1,
Id2, Id3, Id4, Idh1, Idh2, Idh3a, Idh3b, Idh3g, Idi1, Idnk, Ids, Ier2, Ier3ip1, Ier5, Ier5l, Iffo1, Iffo2, Ifi27, Ifi27l2a, Ifi30, Ifi35, Ifi47, Ifih1, Ifit1, Ifit1bl2,
Ifitm1, Ifitm5, Ifitm7, Ifnar1, Ifnar2, Ifngr1, Ifngr2, Ifnlr1, Ifrd1, Ifrd2, Ift122, Ift140, Ift172, Ift20, Ift22, Ift25, Ift27, Ift38, Ift43, Ift46, Ift52, Ift54, Ift56, Ift57, Ift70a1,
Ift70b, Ift80, Ift81, Ift88, Igbp1, Igf2, Igf2bp1, Igfbp2, Igfbp4, Ighmbp2, Igkv12-46, Igsf3, Igsf9, Igsf9b, Ik, Ikbip, Ikbkb, Ikbke, Ikbkg, Ikzf2, Ikzf3, Ikzf5, Il12rb2, Il17ra, Il17rd,
Il18rap, Il1rap, Il20ra, Il21r, Il2rb, Il2rg, Il36b, Il4, Il4i1, Il4ra, Il6, Il6ra, Il6st, Il9r, Ilf2, Ilf3, Ilk, Ilkap, Immp1l, Immp2l, Immt, Imp4, Impa1, Impa2, Impact,
Impdh1, Impdh2, Ina, Inafm1, Inafm2, Inava, Incenp, Inf2, Ing1, Ing2, Ing3, Ing5, Inhca, Inip, Inka2, Ino80, Ino80b, Ino80c, Ino80d, Ino80e, Inpp1, Inpp4a, Inpp4b, Inpp5b, Inpp5d,
Inpp5e, Inpp5f, Inpp5k, Inppl1, Insc, Insig1, Insig2, Insm2, Insr, Insyn1, Ints1, Ints10, Ints11, Ints12, Ints13, Ints14, Ints2, Ints3, Ints4, Ints5, Ints6, Ints6l, Ints7, Ints9, Intu,
Invs, Ip6k1, Ip6k2, Ipcef1, Ipmk, Ipo11, Ipo13, Ipo4, Ipo5, Ipo7, Ipo8, Ipo9, Ipp, Ippk, Iqank1, Iqcb1, Iqcc, Iqce, Iqcf3, Iqcf6, Iqcg, Iqch, Iqck, Iqgap1, Iqgap2,
Iqgap3, Iqsec1, Irag1, Irak1, Irak1bp1, Irak2, Irak4, Ireb2, Irf1, Irf2, Irf2bp1, Irf2bp2, Irf2bpl, Irf3, Irf5, Irf7, Irf9, Irgm2, Irgq, Irs2, Irs3, Irx1, Irx2, Irx6, Isca1,
Isca2, Iscu, Isg15, Isg20l2, Isl1, Isl2, Islr2, Isoc1, Isoc2a, Isoc2b, Ist1, Isy1, Isyna1, Itch, Itfg1, Itfg2, Itga10, Itga2b, Itga3, Itga4, Itga6, Itga7, Itga9, Itgav, Itgb1,
Itgb1bp1, Itgb2, Itgb3, Itgb3bp, Itgb4, Itgb5, Itgb8, Itih5, Itk, Itm2b, Itm2c, Itpa, Itpk1, Itpkb, Itpkc, Itpr1, Itpr2, Itpr3, Itprid2, Itprip, Itpripl1, Itsn1, Itsn2, Ivd, Ivns1abp,
Iws1, Izumo1, Izumo4, Jade1, Jade3, Jag2, Jagn1, Jak1, Jak2, Jak3, Jakmip1, Jakmip2, Jam3, Jaml, Jarid2, Jdp2, Jkamp, Jmjd1c, Jmjd4, Jmjd6, Jmjd7, Jmjd8, Jmy, Josd1, Josd2,
Jph2, Jph3, Jpt1, Jpt2, Jrk, Jtb, Jun, Junb, Jup, Kank1, Kank2, Kank4, Kansl1, Kansl2, Kansl3, Kantr, Kars1, Kat14, Kat2a, Kat2b, Kat5, Kat6a, Kat6b, Kat7, Kat8,
Katna1, Katnal1, Katnal2, Katnb1, Katnbl1, Katnip, Kazald1, Kbtbd11, Kbtbd12, Kbtbd2, Kbtbd3, Kbtbd4, Kbtbd6, Kbtbd7, Kbtbd8, Kcmf1, Kcna2, Kcna3, Kcna7, Kcnab2, Kcnab3, Kcnb1, Kcnb2, Kcnc1, Kcnc3,
Kcne1, Kcng1, Kcng2, Kcnh2, Kcnh4, Kcnh5, Kcnh6, Kcnh8, Kcnip2, Kcnj2, Kcnk10, Kcnk12, Kcnk3, Kcnk5, Kcnmb2, Kcnn3, Kcnn4, Kcnq2, Kcnq3, Kcnq4, Kcns2, Kcnt1, Kcnu1, Kcp, Kctd10,
Kctd11, Kctd12, Kctd13, Kctd18, Kctd19, Kctd2, Kctd20, Kctd21, Kctd3, Kctd5, Kctd6, Kctd7, Kctd9, Kdelr1, Kdelr2, Kdelr3, Kdg4, Kdm1a, Kdm1b, Kdm2b, Kdm3a, Kdm3b, Kdm4a, Kdm4b, Kdm4c,
Kdm4d, Kdm5a, Kdm5b, Kdm5c, Kdm6a, Kdm7a, Kdm8, Kdsr, Keap1, Kel, Khdc4, Khdrbs1, Khdrbs3, Khk, Khnyn, Khsrp, Kiaa0100, Kiaa0895, Kidins220, Kif11, Kif12, Kif14, Kif15, Kif16b, Kif17,
Kif18a, Kif18b, Kif1a, Kif20a, Kif20b, Kif21a, Kif21b, Kif22, Kif23, Kif24, Kif26a, Kif26b, Kif2a, Kif2c, Kif3a, Kif3b, Kif5b, Kif5c, Kif7, Kif9, Kifap3, Kifbp, Kifc1, Kifc2, Kifc3,
Kifc5b, Kin, Kirrel2, Kiss1r, Kit, Kitl, Kiz, Klc1, Klc2, Klf10, Klf11, Klf13, Klf16, Klf3, Klf5, Klf7, Klf9, Klhdc1, Klhdc10, Klhdc2, Klhdc3, Klhdc4, Klhdc8a, Klhdc8b, Klhdc9,
Klhl10, Klhl11, Klhl12, Klhl15, Klhl17, Klhl18, Klhl2, Klhl20, Klhl21, Klhl22, Klhl23, Klhl24, Klhl25, Klhl26, Klhl28, Klhl34, Klhl35, Klhl36, Klhl6, Klhl7, Klk1, Klrd1, Klrg2, Kmo, Kmt2a,
Kmt2b, Kmt2d, Kmt2e, Kmt5a, Kmt5b, Kmt5c, Knl1, Knop1, Knstrn, Kntc1, Kpna1, Kpna2, Kpna3, Kpna4, Kpna6, Kpnb1, Kptn, Kras, Krcc1, Kremen1, Kri1, Krit1, Krr1, Krt10, Krt222,
Krt72, Krt8, Krt82, Krt86, Krt9, Krtap4-27, Krtap4-7, Krtap5-2, Krtcap2, Krtdap, Ksr1, Ktn1, Kxd1, Kyat1, Kyat3, L1cam, L1td1, L2hgdh, L3hypdh, L3mbtl1, L3mbtl2, L3mbtl3, Lacc1, Lactb, Lactb2,
Lag3, Lage3, Lama2, Lama3, Lama5, Lamb1, Lamb2, Lamb3, Lamc1, Lamc3, Lamp1, Lamp2, Lamp5, Lamtor1, Lamtor2, Lamtor3, Lamtor4, Lamtor5, Lancl1, Lancl2, Lap3, Laptm4a, Laptm4b, Large1, Large2,
Larp1, Larp1b, Larp4, Larp4b, Larp7, Lars1, Lars2, Las1l, Lasp1, Lat, Lat2, Lats1, Lats2, Lax1, Layn, Lbh, Lbhd1, Lbr, Lca5, Lca5l, Lce1f, Lck, Lclat1, Lcmt2, Lcn9,
Lcor, Lcorl, Lcp2, Ldaf1, Ldah, Ldb1, Ldb2, Ldha, Ldhal6b, Ldhb, Ldhd, Ldlr, Ldlrad3, Ldlrap1, Lef1, Lefty1, Leg1, Lekr1, Lemd1, Lemd2, Lemd3, Leng8, Leo1, Lep, Lepr,
Leprot, Letm1, Letm2, Letmd1, Lfng, Lgals1, Lgals3, Lgals3bp, Lgals4, Lgals8, Lgals9, Lgalsl, Lgi4, Lgmn, Lgr4, Lgr5, Lgr6, Lhfpl5, Lhfpl7, Lhpp, Lhx1, Lhx2, Lhx3, Lhx6, Lhx8,
Lias, Liat1, Lif, Lifr, Lig1, Lig3, Lig4, Lima1, Limd1, Limd2, Limk1, Limk2, Lims1, Lin28a, Lin37, Lin52, Lin54, Lin7b, Lin7c, Lin9, Lingo1, Lins1, Lipe, Liph, Lipt1,
Lipt2, Litaf, Lix1, Lix1l, Llgl1, Llgl2, Llph, Lman1, Lman1l, Lman2, Lman2l, Lmbr1, Lmbr1l, Lmbrd1, Lmbrd2, Lmcd1, Lmf1, Lmf2, Lmln, Lmna, Lmnb1, Lmnb2, Lmo2, Lmo4, Lmo7,
Lmtk2, Lmtk3, Lnpep, Lnpk, Lnx2, Lonp1, Lonp2, Lonrf1, Lonrf2, Lox, Loxhd1, Loxl4, Lpar1, Lpcat1, Lpcat3, Lpcat4, Lpgat1, Lpin1, Lpin2, Lpin3, Lpl, Lratd1, Lrba, Lrch1, Lrch3,
Lrch4, Lrfn1, Lrfn2, Lrfn4, Lrguk, Lrif1, Lrig1, Lrig2, Lrig3, Lrmda, Lrp1, Lrp10, Lrp11, Lrp12, Lrp3, Lrp5, Lrp6, Lrp8, Lrpap1, Lrpprc, Lrr1, Lrrc1, Lrrc14, Lrrc17, Lrrc20,
Lrrc23, Lrrc24, Lrrc27, Lrrc28, Lrrc31, Lrrc36, Lrrc3c, Lrrc40, Lrrc41, Lrrc42, Lrrc45, Lrrc46, Lrrc47, Lrrc49, Lrrc4c, Lrrc51, Lrrc56, Lrrc57, Lrrc58, Lrrc59, Lrrc61, Lrrc66, Lrrc71, Lrrc73, Lrrc8a,
Lrrc8b, Lrrc8d, Lrrcc1, Lrrfip1, Lrrfip2, Lrriq3, Lrriq4, Lrrk1, Lrrk2, Lrrn3, Lrrn4, Lrrtm1, Lrsam1, Lrtm2, Lrwd1, Lsamp, Lsg1, Lsm1, Lsm10, Lsm11, Lsm12, Lsm14a, Lsm14b, Lsm2, Lsm3,
Lsm4, Lsm5, Lsm6, Lsm7, Lsm8, Lsp1, Lsr, Lss, Lta4h, Ltb, Ltbp1, Ltbp2, Ltbp4, Ltbr, Ltc4s, Ltn1, LTO1, Luc7l, Luc7l2, Luc7l3, Lurap1, Lurap1l, Luzp1, Lxn, Ly6e,
Ly6g5b, Ly6g5c, Ly6m, Ly75, Ly96, Lyar, Lyl1, Lynx1, Lypd1, Lypd5, Lypla1, Lypla2, Lyplal1, Lyrm1, Lyrm2, Lyrm4, Lyrm7, Lyrm9, Lyset, Lysmd1, Lysmd2, Lysmd3, Lyst, Lyve1, Lyz2,
Lyz3, Lyzl6, Lzic, Lztfl1, Lztr1, Lzts2, Lzts3, M6pr, Macf1, Macir, Maco1, Macroh2a1, Mad1l1, Mad2l1, Mad2l1bp, Mad2l2, Madd, Maea, Maf1, Mafa, Mafb, Maff, Mafg, Mafk, Mageb3,
Maged2, Magi1, Magi3, Magoh, Magt1, Maip1, Majin, Mak16, Mall, Malsu1, Malt1, Mamdc4, Maml1, Maml3, Man1a, Man1a2, Man1b1, Man1c1, Man2a1, Man2a2, Man2b1, Man2b2, Man2c1, Manba, Manbal,
Maneal, Manf, Maoa, Map1a, Map1lc3a, Map1lc3b, Map1s, Map2, Map2k1, Map2k2, Map2k3, Map2k4, Map2k5, Map2k6, Map2k7, Map3k1, Map3k10, Map3k11, Map3k12, Map3k14, Map3k2, Map3k20, Map3k3, Map3k4, Map3k5,
Map3k6, Map3k7, Map3k7cl, Map4, Map4k1, Map4k2, Map4k4, Map6d1, Map7d1, Map9, Mapda, Mapk1, Mapk11, Mapk14, Mapk15, Mapk1ip1, Mapk1ip1l, Mapk3, Mapk4, Mapk6, Mapk7, Mapk8, Mapk8ip1, Mapk8ip2, Mapk8ip3,
Mapk9, Mapkap1, Mapkapk2, Mapkapk5, Mapkbp1, Mapre1, Mapre2, Mapre3, Mapt, Marchf10, Marchf11, Marchf2, Marchf3, Marchf4, Marchf5, Marchf6, Marchf7, Marchf8, Marcks, Marcksl1, Marf1, Mark2, Mark3, Mark4, Mars1,
Mars2, Marveld3, Maskbp3, Mast1, Mast2, Mast3, Mast4, Mastl, Mat2a, Mat2b, Matcap1, Matk, Matr3, Mau2, Mavs, Max, Mbd2, Mbd3, Mbd4, Mbd5, Mbd6, Mbip, Mblac1, Mblac2, Mbnl1,
Mbnl2, Mbnl3, Mboat1, Mboat2, Mboat7, Mbp, Mbtd1, Mbtps1, Mbtps2, Mc1r, Mc3r, Mc5r, Mcam, Mcat, Mccc2, Mcee, Mcf2l, Mcfd2, Mchr1, Mcl1, Mcm10, Mcm2, Mcm3, Mcm3ap, Mcm4,
Mcm6, Mcm7, Mcm8, Mcmbp, Mcoln1, Mcph1, Mcrip1, Mcrs1, Mctp1, Mctp2, Mcts2, Mcu, Mcub, Mcur1, Mdc1, Mdfi, Mdfic, Mdfic2, Mdga1, Mdh1, Mdh1b, Mdh2, Mdk, Mdm2, Mdm4,
Mdn1, Me2, Mea1, Meaf6, Meak7, Mecom, Mecp2, Mecr, Med1, Med10, Med13, Med14, Med15, Med16, Med17, Med18, Med19, Med20, Med21, Med22, Med24, Med25, Med26, Med27, Med28,
Med29, Med31, Med4, Med6, Med7, Med8, Med9, Mef2a, Mef2c, Megf10, Megf8, Megf9, Mei1, Mei4, Meig1, Meiosin, Meis1, Meis2, Meis3, Melk, Meltf, Memo1, Men1, Mepce, Mesd,
Met, Metap1, Metap1d, Metap2, Metrn, Mettl1, Mettl13, Mettl14, Mettl15, Mettl16, Mettl18, Mettl21a, Mettl22, Mettl23, Mettl25, Mettl25b, Mettl26, Mettl28, Mettl3, Mettl4, Mettl5, Mettl6, Mettl8, Mettl9, Mex3a,
Mex3b, Mex3c, Mfap1a, Mfap1b, Mfap3, Mfap3l, Mff, Mfge8, Mfhas1, Mfn1, Mfn2, Mfng, Mfsd1, Mfsd11, Mfsd12, Mfsd8, Mga, Mgarp, Mgat1, Mgat2, Mgat3, Mgat4a, Mgat4b, Mgat4c, Mgat5,
Mgme1, Mgmt, Mgp, Mgrn1, Mgst3, Mia2, Mia3, Mib1, Mib2, Mical1, Mical2, Micall1, Micall2, Micos10, Micos13, Micu1, Micu2, Mideas, Midn, Mief1, Mief2, Mien1, Mier1, Mier2, Mier3,
Mif, Mif4gd, Miga1, Miga2, Miip, Milr1, Mims1, Mims2, Mindy1, Mindy2, Mindy3, Mindy4, Mink1, Mios, Miox, Mipep, Mipol1, Mis12, Mis18a, Mis18bp1, Misfa, Misp3, Mitd1, Mitf, Mix23,
Mixl1, Mki67, Mkks, Mkln1, Mknk1, Mknk2, Mkrn1, Mkrn2, Mkrn3, Mks1, Mlec, Mlf2, Mlh1, Mlh3, Mlkl, Mllt1, Mllt10, Mllt11, Mllt6, Mlst8, Mlx, Mlxip, Mlxipl, Mlycd, Mmaa,
Mmab, Mmachc, Mmadhc, Mmd, Mmgt1, Mmp11, Mmp14, Mmp16, Mmp17, Mmp19, Mmp24, Mmp9, Mms19, Mms22l, Mmut, Mnat1, Mnd1, Mns1, Mnt, Moap1, Mob1a, Mob1b, Mob2, Mob3a, Mob3c,
Mob4, Mocos, Mocs1, Mocs2, Mocs3, Mogs, Mok, Mon1a, Mon1b, Mon2, Morc2a, Morc3, Morf4l1, Morf4l2, Morn1, Morn2, Morn3, Morn4, Morn5, Mosmo, Mospd1, Mospd2, Mospd3, Mov10, Mov10l1,
Moxd1, Mpc1, Mpc2, Mpdu1, Mpg, Mphosph10, Mphosph6, Mphosph8, Mphosph9, Mpi, Mplkip, Mpnd, Mpp1, Mpp7, Mpped1, Mpped2, Mprip, Mpst, Mpv17, Mpv17l, Mpv17l2, Mpz, Mpzl1, Mpzl3, Mr1,
Mrc2, Mre11a, Mrfap1, Mrgbp, Mrgpra3, Mrgpra6, Mrgpra9, Mrgpre, Mrgprg, Mri1, Mrm1, Mrm2, Mrm3, Mrnip, Mro, Mroh1, Mroh2a, Mroh4, Mroh8, Mrpl1, Mrpl10, Mrpl11, Mrpl12, Mrpl13, Mrpl14,
Mrpl15, Mrpl16, Mrpl17, Mrpl18, Mrpl19, Mrpl2, Mrpl20, Mrpl21, Mrpl22, Mrpl24, Mrpl27, Mrpl28, Mrpl3, Mrpl30, Mrpl32, Mrpl33, Mrpl34, Mrpl35, Mrpl36, Mrpl37, Mrpl38, Mrpl39, Mrpl40, Mrpl41, Mrpl42
